UTP iModulon
Escherichia coli K-12 MG1655, iModulonDB, dataset precise815

Regulator: PurR
Category: Nucleotide Metabolism
Overlap with the known regulon: precision 42%, recall 16%
Method: independent component analysis of an RNA expression compendium
Expression variance explained: 1.88%

Member genes:
- carA (b0032): carbamoyl phosphate synthetase subunit alpha [Nucleotide transport and metabolism]
- carB (b0033): carbamoyl phosphate synthetase subunit beta [Nucleotide transport and metabolism]
- caiF (b0034): DNA-binding transcriptional activator CaiF [Transcription]
- codB (b0336): cytosine transporter [Nucleotide transport and metabolism]
- codA (b0337): cytosine/isoguanine deaminase [Nucleotide transport and metabolism]
- pyrD (b0945): dihydroorotate dehydrogenase, type 2 [Nucleotide transport and metabolism]
- uraA (b2497): hypothetical protein [Nucleotide transport and metabolism]
- upp (b2498): uracil phosphoribosyltransferase [Nucleotide transport and metabolism]
- ridA (b4243): enamine/imine deaminase, redox regulated chaperone [Translation, ribosomal structure and biogenesis]
- pyrI (b4244): aspartate carbamoyltransferase, PyrI subunit [Nucleotide transport and metabolism]
- pyrB (b4245): aspartate carbamoyltransferase catalytic subunit [Nucleotide transport and metabolism]
- pyrL (b4246): pyrBI operon leader peptide [Nucleotide transport and metabolism]
